# REXO4 (RNA exonuclease 4)

Organism: Homo sapiens
Source: ChEA3 tissue library, prostate
Content: genes co-expressed with the factor in samples of this tissue

Co-expressed genes (300):
ZMYND19, ENTR1, DOLPP1, ALYREF, MRM2, STIP1, WDR5, POLE3, SAC3D1, NDUFA8, TMEM250, DDX28, PTGES2, POP7, MRPL12, PRMT5, RPL35, PMPCA, UCK1, MRPL4, SDHAF1, RPL8, EID2, EIF4H, SSNA1,
STOML2, CLPP, WDR46, FARSA, R3HCC1, TRAF2, GPKOW, SENP3, SLX9, RNF113A, GLE1, MRPS34, EMC6, RUVBL1, WRAP53, PDAP1, KARS1, UBAC1, PPM1G, UBE2S, SIGMAR1, ADRM1, DDX31, PSMD3, C11orf98,
APEX2, SIRT6, ACTR5, EIF3B, DDX49, KCTD5, TACO1, SEPHS1, RPUSD1, TIMM44, GPANK1, SNRPB, MRM3, NAIF1, PSMC4, CCT7, TUBB4B, TRIR, GSS, PAXX, STK32C, ENDOG, NDUFAF8, HNRNPL, PQBP1,
TMEM203, FEN1, E2F1, NAA10, BYSL, MRPL58, MRPL38, DYNC2I2, RBM42, PA2G4, HNRNPF, MRPL28, SGTA, PSMD8, AHSA1, CCDC137, NT5C3B, MRPL49, PSMC3, QSOX2, SF3B2, CCNE1, ELAC2, YTHDF1, MCM2,
NOP2, DNAJA3, C9orf40, RAB35, CHAF1A, MKS1, FANCG, COQ9, SSRP1, UBL4A, MRPS2, ERAL1, HRAS, SRP68, OXLD1, ABHD8, PUF60, EBP, HSD17B10, TRAP1, RANGAP1, RAD23B, CSTF2, ZNHIT2, MRM1,
ZSWIM3, PHF5A, HASPIN, TUBG1, LSM4, TUFM, KIFC1, CLUH, TEDC2, U2AF2, THAP11, RCC1L, TSR3, RAE1, XRCC6, PLK1, MTA2, MCM7, TSFM, HMBS, MRPL2, PRKAR1B, MTHFD1, FASTKD4, PDCD11,
PIERCE1, POLD2, ZNF408, TCF19, CCT3, COASY, CDC34, MRPL11, ZCCHC3, NELFB, IRAK1, MRPL45, MRPL16, RNASEH2A, RRS1, FXR2, PGAM5, YJU2, RBM10, PFDN6, DCTPP1, NDUFV1, NAT14, UQCC4, DHX16,
MRPS18B, MRPL21, MRPS12, AFG3L2, RPA1, POLR1E, PPP1R14B, DDX39A, MCM6, PTBP1, GTF3C5, PAF1, THEM6, PES1, ODAD3, TBCB, RPP25L, HNRNPK, TACC3, HINT2, DCUN1D5, DNLZ, TSR1, GTF2F1, DOLK,
VPS25, GTPBP4, DDX41, THOC3, NR2F6, FKBPL, AIMP2, CDC45, PRELID1, BRIX1, NCAPD2, IDH3B, TSSC4, AKIP1, DPCD, RMDN3, CYREN, MRPL18, HPS6, PYM1, CDC20, ZNF787, MAPKAP1, FBL, NFS1,
PRR7, CYC1, DNAAF5, THOP1, NPM3, UBE2M, CCNB1, NELFCD, JPT1, PRPS1, PSMA7, CCDC51, CCT6A, AHCY, NSMCE3, PRPF19, ATP5MF-PTCD1, KNSTRN, ZNF511, PPAN, APEX1, NSDHL, YWHAE, RP11-423H2.1, TIMM10,
CUEDC2, PGAM1, POLD1, FAM50A, RPL4, RRP9, C1QBP, SNRPC, ESRRA, MRPS18A, SAPCD2, PKMYT1, FBXW9, ST6GALNAC4, PSMG1, SLC25A11, GID8, EIF4A1, AURKB, SUV39H1, SURF4, BORCS6, PDRG1, YDJC, MYBBP1A,
ECI1, MRPL17, KIF20A, MCAT, TSSK6, BRME1, MEPCE, EIF3D, MGME1, GRPEL1, GOT1, SURF1, NOLC1, GART, EMC8, GPRIN1, PRC1, RPS19BP1, SACK1D, RPL18A, TOR2A, LMAN2, NHP2, FAU, RFC2
